Organism: Caenorhabditis elegans
Source: WormEnrichr library GO Cellular Component AutoRIF
Set type: genes linked to the term through PubMed papers that mention both

Genes (34):
- lig-4 (DNA ligase IV)
- ifb-1 (Intermediate filament protein ifb-1)
- cosa-1 (Cyclin N-terminal domain-containing protein)
- fem-1 (Sex-determining protein fem-1)
- coh-3 (Rad21/Rec8-like protein C-terminal eukaryotic domain-containing protein)
- daf-16 (Forkhead box protein O)
- nth-1 (Endonuclease III homolog)
- ung-1 (Uracil-DNA glycosylase)
- glp-1 (glp-1/Notch intracellular domain)
- ape-1 (Apoptotic enhancer 1 protein)
- crn-5 (Exosome complex component RRP46 homolog)
- tyms-1 (Thymidylate synthase)
- mpk-1 (Mitogen-activated protein kinase mpk-1)
- exo-3 (DNA-(apurinic or apyrimidinic site) endonuclease;exodeoxyribonuclease III)
- smo-1 (Small ubiquitin-related modifier)
- crn-4 (3'-5' exonuclease crn-4)
- K07C5.2 (NADP-dependent oxidoreductase domain-containing protein)
- set-2 (Histone-lysine N-methyltransferase set-2)
- lys-4 (LYSozyme)
- tomm-7 (Mitochondrial import receptor subunit TOM7 homolog)
- trx-2 (Thioredoxin;putative thioredoxin-2)
- gla-3 (C3H1-type domain-containing protein)
- cku-80 (ATP-dependent DNA helicase II subunit 2;Ku C-terminal domain-containing protein;Ku_PK_bind domain-containing protein)
- set-1 (Histone-lysine N-methyltransferase set-1;SET domain-containing protein)
- fem-3 (Sex-determination protein fem-3)
- apn-1 (Apurinic-apyrimidinic endonuclease)
- daf-2 (Insulin-like receptor subunit beta;Protein kinase domain-containing protein;receptor protein-tyrosine kinase)
- cul-4 (Cullin-4)
- sep-1 (Separin homolog sep-1)
- nit-1 (CN hydrolase domain-containing protein)
- rec-8 (Meiotic recombination protein rec-8)
- pha-1 (F-box domain-containing protein;FTH domain-containing protein)
- cep-1 (Transcription factor cep-1)
- let-60 (Ras protein let-60)

Gene set: site of DNA damage (GO:0090734)
